hdac9
Homo sapiens, Harmonizome dataset GeneRIF Biological Term Annotations

histone deacetylase 9. Histones play a critical role in transcriptional regulation, cell cycle progression, and developmental events. Histone acetylation/deacetylation alters chromosome structure and affects transcription factor access to DNA. The protein encoded by this gene has sequence homology to members of the histone deacetylase family. This gene is orthologous to the Xenopus and mouse MITR genes. The MITR protein lacks the histone deacetylase catalytic domain. It represses MEF2 activity through recruitment of multicomponent corepressor complexes that include CtBP and HDACs. This encoded protein may play a role in hematopoiesis. Multiple alternatively spliced transcripts have been described for this gene but the full-length nature of some of them has not been determined. [provided by RefSeq, Jul 2008] (NCBI Entrez Gene Database, 9734)

Set type: biological term
Association: gene-biological term associations from literature-supported statements describing functions of genes
Measurement: association by literature curation

Genes (7):
- TRIM29 (tripartite motif containing 29)
- ADGRE5 (adhesion G protein-coupled receptor E5)
- IL6R (interleukin 6 receptor)
- MEF2B (myocyte enhancer factor 2B)
- HDAC9 (histone deacetylase 9)
- MIR17HG (miR-17-92a-1 cluster host gene)
- HDAC11 (histone deacetylase 11)
